# CAGGCUG

Organism: Gallus gallus
Source: miEAA, miRBase Seed family mature

microRNAs (1):
gga-miR-12280-3p
